Phenotype: abnormal heart electrocardiography waveform feature
Species: Mus musculus
Database: Mouse Genome Informatics, Mammalian Phenotype annotations of single-gene genotypes
Description: any anomaly in the pattern of the graphic record of the integrated action currents of the cardiac cycle represented as changes in voltage; the prominent waves in the ECG correspond to specific conduction activity in areas of the heart and the timing and amplitude of ECG waveforms provide valuable information about heart rate and rhythm
Identifier: MP:0010508
Synonyms: abnormal cardiac electrocardiography; abnormal ECG; abnormal EKG
Parent terms: is a abnormal impulse conducting system conduction
Child terms with annotated genes: abnormal QRS complex (108); abnormal QT interval (80); abnormal PR interval (64); abnormal P wave (24); abnormal RR interval (154); abnormal T wave (8); abnormal HV interval (4); abnormal PQ interval (24); abnormal R wave (6); abnormal S wave (1); abnormal ST segment (37)
Further genes annotated only to more specific terms: 347

Genes whose perturbation gives this phenotype (26):
- Eya3 (EYA transcriptional coactivator and phosphatase 3): Eya3<Gt(W096D02)Wrst>/Eya3<Gt(W096D02)Wrst> PMID:19102749
- Gja5 (gap junction protein, alpha 5): Gja5<tm1(Gja7)Hvr>/Gja5<tm1(Gja7)Hvr> PMID:14630724
- Xirp2 (xin actin-binding repeat containing 2): Xirp2<tm1Jl>/Xirp2<tm1Jl> PMID:29306897
- Scn3b (sodium channel, voltage-gated, type III, beta): Scn3b<tm1Clhh>/Scn3b<tm1Clhh> PMID:19351516
- Mir1a-1 (microRNA 1a-1): Mir1a-1<tm1Dsr>/Mir1a-1<tm1Dsr> PMID:24252873
- Mylk3 (myosin light chain kinase 3): Mylk3<tm1.1Hkas>/Mylk3<tm1.1Hkas> PMID:23095280
- Ctsl (cathepsin L): Ctsl<tm1Cptr>/Ctsl<tm1Cptr> PMID:11972068
- Kel (Kell metallo-endopeptidase): Kel<tm1Slee>/Kel<tm1Slee> PMID:19544475
- Dsg2 (desmoglein 2): Dsg2<tm1d(EUCOMM)Wtsi>/Dsg2<+> PMID:27170944
- Dsp (desmoplakin): Dsp<rul>/Dsp<rul> PMID:25659760
- Des (desmin): Des<tm1.1Ccrs>/Des<tm1.1Ccrs> PMID:25394388; Des<tm1.1Ccrs>/Des<+> PMID:25394388
- Gjd3 (gap junction protein, delta 3): Gjd3<tm2.1Kwi>/Gjd3<tm2.1Kwi> PMID:22982984
- Mir1a-2 (microRNA 1a-2): Mir1a-2<tm1Dsr>/Mir1a-2<tm1Dsr> PMID:17397913
- Scn5a (sodium channel, voltage-gated, type V, alpha): Scn5a<tm3(SCN5A*)Rdn>/Scn5a<tm3(SCN5A*)Rdn> PMID:21824921; Scn5a<em1Coop>/Scn5a<em1Coop> PMID:30371314
- Irx3 (Iroquois related homeobox 3): Irx3<tm1Hui>/Irx3<tm1Hui> PMID:21825130
- Rbm20 (RNA binding motif protein 20): Rbm20<em3Wguo>/Rbm20<em3Wguo> PMID:35041844; Rbm20<em3Wguo>/Rbm20<+> PMID:35041844
- Idua (iduronidase, alpha-L): Idua<tm1Efn>/Idua<tm1Efn> PMID:15979918
- Scn1a (sodium channel, voltage-gated, type I, alpha): Scn1a<tm1.1Kzy>/Scn1a<+> PMID:24155976
- Lemd2 (LEM domain containing 2): Lemd2<em1Eno>/Lemd2<em1Eno> PMID:36377660
- Gja1 (gap junction protein, alpha 1): Gja1<tm3Gfi>/Gja1<+> PMID:18077386
- Nkx2-5 (NK2 homeobox 5): Nkx2-5<tm2.1Mwc>/Nkx2-5<+> PMID:28352650; Nkx2-5<tm3.1Mwc>/Nkx2-5<+> PMID:28352650
- Kcnq1 (potassium voltage-gated channel, subfamily Q, member 1): Kcnq1<tm1Kpfe>/Kcnq1<tm1Kpfe> PMID:11226272
- Cxadr (coxsackie virus and adenovirus receptor): Cxadr<tm2Know>/Cxadr<tm2Know> PMID:18636119; Cxadr<tm2Know>/Cxadr<+> PMID:18636119
- Ryr2 (ryanodine receptor 2, cardiac): Ryr2<tm1Slh>/Ryr2<+> PMID:27482086
- Vcl (vinculin): Vcl<tm1Eda>/Vcl<+> PMID:15331426
- Col1a1 (collagen, type I, alpha 1): Col1a1<Aga2>/Col1a1<+> PMID:22589248
